KDM3A
Homo sapiens, miEAA, TransmiR Transcription factors precursor

microRNAs (37):
- hsa-mir-105-1
- hsa-mir-105-2
- hsa-mir-10522
- hsa-mir-11399
- hsa-mir-1251
- hsa-mir-135a-2
- hsa-mir-196a-1
- hsa-mir-29b-2
- hsa-mir-29c
- hsa-mir-3156-2
- hsa-mir-3156-3
- hsa-mir-3170
- hsa-mir-3185
- hsa-mir-3200
- hsa-mir-362
- hsa-mir-3688-2
- hsa-mir-3921
- hsa-mir-4485
- hsa-mir-4520-1
- hsa-mir-4671
- hsa-mir-489
- hsa-mir-500a
- hsa-mir-500b
- hsa-mir-501
- hsa-mir-508
- hsa-mir-5571
- hsa-mir-568
- hsa-mir-615
- hsa-mir-626
- hsa-mir-653
- hsa-mir-663a
- hsa-mir-7-3
- hsa-mir-767
- hsa-mir-8063
- hsa-mir-8083
- hsa-mir-8485
- hsa-mir-934
